GO term: phytochelatin-metal complex formation
Species: Nakaseomyces glabratus CBS 138
Database: Gene Ontology annotations
Description: A phytochelatin metabolic process in which a metal is incorporated with phytochelatin to form a complex.
Identifier: GO:0090423
Parent terms: is a phytochelatin metabolic process
Aspect: biological process
Evidence codes: IEA electronic annotation

Genes annotated directly (1):
- GSH2 (glutathione synthase): acts upstream of or within, IEA
